Gene set: PMC3967868 F1
Species: Homo sapiens
Database: Enrichr library PFOCR Pathways 2023
Study: PMC3967868
Set type: genes read from a pathway figure of a published paper
Resource: https://pfocr.wikipathways.org/

Genes (9):
- MTDH (metadherin)
- DPYD (dihydropyrimidine dehydrogenase)
- SND1 (staphylococcal nuclease and tudor domain containing 1)
- AGO2 (argonaute RISC catalytic component 2)
- MMP9 (matrix metallopeptidase 9)
- MYC (MYC proto-oncogene, bHLH transcription factor)
- ATG5 (autophagy related 5)
- MET (MET proto-oncogene, receptor tyrosine kinase)
- FOXO1 (forkhead box O1)
